# positive regulation of JNK cascade

Organism: Bos taurus
Source: Gene Ontology annotations
Aspect: biological process
Evidence codes: IBA biological aspect of ancestor; IEA electronic annotation; ISS sequence or structural similarity

Any process that activates or increases the frequency, rate or extent of signal transduction mediated by the JNK cascade.

Genes annotated directly (3):
- RNF13 (ring finger protein 13): involved in, ISS; IEA
- WNT5A (Wnt family member 5A): acts upstream of, ISS | involved in, IEA
- SH3RF1 (SH3 domain containing ring finger 1): involved in, ISS; IBA

Genes annotated directly: involved in, IEA (39):
- AGER (advanced glycosylation end-product specific receptor)
- BIRC7 (baculoviral IAP repeat containing 7)
- PTK2B (protein tyrosine kinase 2 beta)
- TRAF6 (TNF receptor associated factor 6)
- EDA2R (ectodysplasin A2 receptor)
- F2RL1 (F2R like trypsin receptor 1)
- TAOK2 (TAO kinase 2)
- MAPK8IP1 (mitogen-activated protein kinase 8 interacting protein 1)
- DVL2 (dishevelled segment polarity protein 2)
- MAP3K10 (mitogen-activated protein kinase kinase kinase 10)
- ERN2 (endoplasmic reticulum to nucleus signaling 2)
- HRAS (HRas proto-oncogene, GTPase)
- TLR3 (toll like receptor 3)
- FGF19 (fibroblast growth factor 19)
- DAB2IP (DAB2 interacting protein)
- EDAR (ectodysplasin A receptor)
- TNFRSF11A (TNF receptor superfamily member 11a)
- TLR9 (toll like receptor 9)
- MAP3K11 (mitogen-activated protein kinase kinase kinase 11)
- ERBB2 (erb-b2 receptor tyrosine kinase 2)
- TRAF4 (TNF receptor associated factor 4)
- EDN1 (endothelin 1)
- AXIN1 (axin 1)
- WNT16 (Wnt family member 16)
- PYCARD (PYD and CARD domain containing)
- TNIK (TRAF2 and NCK interacting kinase)
- TIRAP (TIR domain containing adaptor protein)
- RIPK1 (receptor interacting serine/threonine kinase 1)
- MBIP (MAP3K12 binding inhibitory protein 1)
- TAOK3 (TAO kinase 3)
- FZD10 (frizzled class receptor 10)
- MAP4K2 (mitogen-activated protein kinase kinase kinase kinase 2)
- DKK1 (dickkopf WNT signaling pathway inhibitor 1)
- TNFRSF19 (TNF receptor superfamily member 19)
- ERN1 (endoplasmic reticulum to nucleus signaling 1)
- ZNF622 (zinc finger protein 622)
- HIPK2 (homeodomain interacting protein kinase 2)
- EPHA4 (EPH receptor A4)
- SERPINF2 (serpin family F member 2)

Genes annotated directly: involved in, IBA (5):
- A0A3Q1LI24
- GADD45G (growth arrest and DNA damage inducible gamma)
- RASSF2 (Ras association domain family member 2)
- UNC5CL (unc-5 family C-terminal like)
- WNT7A (Wnt family member 7A)

Genes annotated directly: involved in, IBA; IEA (5):
GADD45A, SH3RF3, TAOK1, GADD45B, TPD52L1

Identifier: GO:0046330
Synonyms: up regulation of JNK cascade; up-regulation of JNK cascade; upregulation of JNK cascade
Parent terms: is a positive regulation of MAPK cascade; is a regulation of JNK cascade
Regulates: positively regulates JNK cascade
